Signaling by Receptor Tyrosine Kinases
Homo sapiens, miEAA, miRPathDB Reactome mature

microRNAs (81):
- hsa-miR-1-3p
- hsa-miR-1-5p
- hsa-miR-101-3p
- hsa-miR-1178-3p
- hsa-miR-1199-3p
- hsa-miR-124-3p
- hsa-miR-1255a
- hsa-miR-1255b-5p
- hsa-miR-125a-5p
- hsa-miR-125b-5p
- hsa-miR-126-3p
- hsa-miR-1268a
- hsa-miR-1277-3p
- hsa-miR-132-3p
- hsa-miR-133b
- hsa-miR-135a-5p
- hsa-miR-139-5p
- hsa-miR-140-5p
- hsa-miR-143-3p
- hsa-miR-144-5p
- hsa-miR-145-5p
- hsa-miR-146a-5p
- hsa-miR-152-3p
- hsa-miR-155-5p
- hsa-miR-15a-5p
- hsa-miR-15b-5p
- hsa-miR-16-5p
- hsa-miR-181a-5p
- hsa-miR-185-5p
- hsa-miR-194-5p
- hsa-miR-195-5p
- hsa-miR-199a-3p
- hsa-miR-199a-5p
- hsa-miR-19a-3p
- hsa-miR-200a-3p
- hsa-miR-200b-3p
- hsa-miR-200c-3p
- hsa-miR-203a-3p
- hsa-miR-205-5p
- hsa-miR-206
- hsa-miR-21-5p
- hsa-miR-214-3p
- hsa-miR-218-1-3p
- hsa-miR-218-5p
- hsa-miR-221-3p
- hsa-miR-223-3p
- hsa-miR-224-5p
- hsa-miR-29a-3p
- hsa-miR-29b-3p
- hsa-miR-29c-3p
- hsa-miR-30a-5p
- hsa-miR-31-3p
- hsa-miR-31-5p
- hsa-miR-34a-5p
- hsa-miR-34c-5p
- hsa-miR-365a-3p
- hsa-miR-3678-3p
- hsa-miR-374a-3p
- hsa-miR-376c-3p
- hsa-miR-378a-3p
- hsa-miR-429
- hsa-miR-433-3p
- hsa-miR-448
- hsa-miR-451a
- hsa-miR-4643
- hsa-miR-4789-3p
- hsa-miR-5003-5p
- hsa-miR-503-5p
- hsa-miR-576-5p
- hsa-miR-583
- hsa-miR-585-3p
- hsa-miR-615-3p
- hsa-miR-647
- hsa-miR-651-3p
- hsa-miR-668-3p
- hsa-miR-6744-5p
- hsa-miR-6750-5p
- hsa-miR-6822-5p
- hsa-miR-6842-3p
- hsa-miR-744-5p
- hsa-miR-9-3p
